Organism: Homo sapiens
Source: DisGeNET, curated associations
Class: Disease or Syndrome

Associated genes (7):
- PPARG (peroxisome proliferator activated receptor gamma): score 0.98; CTD, GENOMICS_ENGLAND, ORPHANET, UNIPROT; 3 papers
- AKT2 (AKT serine/threonine kinase 2): score 0.30; CTD; 1 papers
- CAV1 (caveolin 1): score 0.30; CTD; 1 papers
- LIPE (lipase E, hormone sensitive type): score 0.30; CTD; 0 papers
- LMNA (lamin A/C): score 0.30; CTD; 4 papers
- PLIN1 (perilipin 1): score 0.30; CTD; 0 papers
- CIDEC (cell death inducing DFFA like effector c): score 0.30; CTD; 0 papers

Disease: Familial Partial Lipodystrophy, Type 3
UMLS: C1720861
